Organism: Homo sapiens
Source: DIANA-TarBase v9 (part 3 of 3)

Targets supported by HITS-CLIP, PAR-CLIP, continued:
FLII, ZNF827, GPRC5B, TYK2, CDK13, MDM4, PPP1R11, TRIM65, NEK10, AEBP2, ST14, TMEM38A, LASP1, TMEM63A, NDRG1, AHNAK, PHC2, PCYT1A, ZNF618, APPL1, SMCO4, SECISBP2L, ACVR2A, POLD2, POMGNT1,
NUDCD3, PGM1, IP6K1, DENND5B, MAPRE2, SNRNP27, REPIN1, TRIO, MAPK7, TNIK, BBS10, CDS2, ABCA1, CHERP, GPHN, RIOK3, AMMECR1L, NOTCH3, GID8, MTR, EXOC2, ADAM9, ZNF655, NECTIN1, TPBG,
UTP6, SOX6, FLOT1, MRPL38, LCOR, PSAP, NFS1, DIS3, STARD10, FUT4, CASKIN2, DBT, POU3F2, TMED8, SPATA2, SH3BP2, SUDS3, NEMP1, RNF167, QSOX2, TOX4, NRARP, MEGF6, RBM26, PLPP5,
TEAD3, WWOX, FBXL20, CFL2, DERL1, DGCR2, HIC2, NAV1, RET, FKBP4, RPL8, CAPRIN2, SLC68A1, ORMDL2, PANK3, USP54, CEP85L, LTAP1, SCARB2, H2AZ2, HIF1A, SUOX, C8orf48, ADRB1, GMPPB,
CCDC171, FOXRED2, TUBA1B, RSBN1, ZNF445, ATP6V0A1, PTPN14, ADO, PYGO1, CMYA5, RABGAP1L, MCMBP, NOTCH2, STIL, PHF21A, CASC3, WWP2, PLK4, CBL, SRSF1, SORT1, CEP170, BCLAF3, NEURL4, BUD23,
UBE2K, CTSB, EIF4G2, CCDC88A, NT5DC2, CFAP263, PIK3AP1, NTPCR, ADD1, HM13, POLR1E, EIF2A, DVL1, TANC1, MAP3K21, LARP1, VEZT, MAP1B, MBNL3, SALL4, RREB1, BRI3BP, NOP9, SLC16A6, SLC25A6,
CUL7, NDUFA6, LYSMD1, NEDD8, H4C4, RNF123, ADAR, DUSP12, MCM7, DNM1L, RAB40C, ZCCHC9, JUNB, SH3BGRL, SUPT20H, LAMC3, TFB1M, CDC40, ARAF, SIPA1L3, CPSF1, TASOR2, SOX12, SLC2A1, WASHC5,
LOXL1, PRKAA1, PHRF1, MARCKS, CLIP2, SCAF8, TRA2B, CDK18, VWA7, EDEM2, AGTPBP1, PPARD, MBOAT7, LATS1, CCDC97, SKA3, ERP44, EXTL2, ZMPSTE24, CDK6, DDX6, IGF2R, ATG2A, SNIP1, KNTC1,
BMPR1A, ELF1, TMEM144, SHISA5, CRACD, MUC1, BTRC, ARHGEF12, ZNF570, CEP192, EXOC5, CD164, ACSL4, WASF1, TPP1, PSEN1, EPHB2, KRT80, SHTN1, NAXE, ZNF326, JAK2, TMOD2, SNAI2, ZBED3,
HTR3B, ETFDH, E2F5, RHOT1, MYOF, PLCG1, FBXO5, USP37, PUM2, OXCT1, EPDR1, BRD1, SMAD4, ATP6V0B, ARRDC1, SYNJ1, ACTR2, ZBTB44, PCNX3, NPTN, TMEM68, NCBP1, HOXB9, CALM2, RAB3GAP1,
PDE7A, SOWAHC, CD24, POLR1B, IRF2BP1, EFNB1, JMY, AP3M1, LRRC3, DUSP8, TFE3, KDM6B, YME1L1, CUL4B, PREB, CDK2AP1, ZDHHC12, ATXN2L, HTR7, KHNYN, UBE2Z, SORL1, SF3A3, ABHD14B, PGD,
TMEM60, SESN2, MIMS1, NHLRC3, TLCD4, EPB41, PLEKHG3, RARG, RABEP1, RBM28, CHST14, UQCR10, ARHGAP17, ZC3H12C, G3BP1, USP21, ARL4C, MB21D2, CCAR2, GPR3, ROCK2, ACACA, GLCCI1, UHRF2, DENND4B,
PLOD3, RDH10, INO80, ZNF354B, F2R, VPS35, TBC1D20, LIG3, CNOT8, CAPN2, CPSF4, LRRC8E, ZNF484, RPS5, BRAP, ARHGAP26, EIF5A2, TCIRG1, APEH, JAGN1, SFXN1, LRP8, PTPRF, IPCEF1, C21orf91,
ZFYVE26, FOS, REXO1, RC3H1, RNMT, DCPS, SCUBE3, ARFGEF1, WWP1, SPRING1, FAM135A, TAF4, OPA1, HTATIP2, KDM3A, RMDN1, VDAC2, WDR45B, DMTF1, S100A16, SALL1, CDK4, MAPK1IP1L, UBE2G1, SLC35E2B,
CDC50A, DHCR7, INTS5, TRAPPC9, ANKRD26, MAP3K4, E2F4, POMT2, TTLL11, OTULIN, CIZ1, GNB2, NHSL3, BRD8, THEM6, TNRC18, DIAPH2, TPM4, HBP1, PTBP3, TAF9B, TGFBRAP1, PRPF31, GK5, ARHGAP12,
CPSF7, IGSF3, PRTG, MAML1, ZNF22, FOCAD, EMC1, SUGP2, UBE3A, CELSR2, DHRS7B, FH, AP1S1, CPEB3, SHC1, PXN, PRPF39, DPH1, SAP130, UBXN8, PRR14L, FBLN1, SLC31A1, RPUSD2, PAM,
BRPF3, RRM1, PIAS2, IGF2BP1, EPAS1, DHDDS, CHD8, OLFM1, CRYZL1, TTLL12, RAB5IF, GALNT10, COPS7B, DCAF7, SFT2D3, KIAA1191, ZNF763, PPP1R15A, MCUR1, MBD6, RYR2, TMEM248, JAG2, USP19, SLC38A5,
THAP1, ZNF691, ATXN7L3, CDC25B, UBAP2, ASIC1, GOLT1B, GALNTL6, VPS29, FBXL19, UTRN, PITRM1, NUP62CL, RIMKLA, GREB1L, DUSP5, MICAL1, PIGP, KIF20A, KCTD12, CNDP2, NUTF2, RAD21, PLEKHO1, PPM1D,
PIGA, CASK, RNF19B, VPS39, SLC6A9, MAGEA1, KCTD20, PELI1, SHLD3, PHF8, RBBP6, CALM3, TMEM33, PEX19, ITGB8, MED20, HS2ST1, UBOX5, LIN7C, PAQR7, JARID2, TOB1, PAPPA, ATXN2, BCAP29,
ANO10, BCL2L1, DGKH, CDC73, PARP4, CASP3, PDZD8, TSPYL4, TMEM127, SLC7A1, SGO2, HSPA1B, PHAF1, EGFR, UBE3B, DNAL1, DCAF15, LNPEP, KIAA0232, LMO4, FLRT2, SNX30, ZNF646, NDE1, PPM1G,
FOXA1, XKR7, CMTM6, RAI1, MED14, SNAP29, PTK2, EGR3, TRIP13, LDLRAP1, SLC45A4, PLEKHA2, COX15, TMEM161A, KAT8, SLC52A3, UNC119, SNX16, NRBP1, TSC22D3, GANAB, N4BP2L2, NFE2L1, NCOA6, USP42,
NARS2, USP33, ZNF543, ANKRD44, PCM1, HIVEP2, PLXNB2, C5orf24, RANGAP1, PSMD3, TET2, DDX1, SYNPO, NOL10, RNF31, SOX9, ATN1, SLC41A1, MARCKSL1, DDX42, RAB4A, WDR11, SETDB1, VASP, EFNB2,
DUSP16, TFG, CA12, GLI2, RILPL2, DDX18, TTL, UGGT1, EIF3A, TRIOBP, MRPL30, ZMAT3, BRWD1, TLL1, ABL2, KARS1, SNTB2, GLB1L2, SF3B2, RBM12B, PEX26, BROX, SDCBP, ZDHHC21, SETD5,
CMIP, MYO1B, DNAJC13, ZFP91, SDC3, CXXC4, LSM8, NCAPG, CMTR1, TBC1D16, ZNF263, SHMT2, ETV1, MUC6, GFPT1, ZBTB7B, VPS4B, ZIC2, SNX2, AP5S1, SLC66A1, TUBA4A, MEST, AKNA, ELAVL1,
FOXJ2, INTS3, LRP1, RUFY2, PDCD6IP, H3C1, CELSR3, PELO, BAZ2A, CDC42BPB, JAK1, POLQ, DROSHA, REEP4, FAM120C, WIPI1, MYO9B, LRRC58, FAM222B, DESI2, TBCK, SH3TC1, IRX5, STAT1, MET,
GMPPA, CSF1, EIF5A, RASSF3, AHNAK2, USP47, NAP1L4, TNRC6C, PCNX1, KIF23, ZC3H10, ZBTB34, EPOR, RCC2, XPO6, DCHS1, THG1L, SUPT6H, TRMT1L, PAN3, ABR, ZFYVE16, MED25, GPI, CD4,
CDC27, ZSCAN25, SLX4, FRYL, SLCO5A1, INTS1, TMED5, TMEM205, SMARCA2, CDC14A, SMARCE1, SERP1, NCOA7, FASTKD1, EEF1AKMT4, CABLES2, TJP3, GIGYF2, LGALS3BP, GATAD2B, RPS6KA5, FZD5, CTNND1, SSH2, PANK2,
ETF1, USP5, PIN1, MOGS, ARL5B, HMCN1, KNL1, SELENOK, STT3A, RNF10, DENND4C, AFF4, DENND11, GNA11, ZSCAN9, KCTD13, ORC2, PHC3, CELF1, PTPN21, CHRNB1, GPD1L, RPP14, ITM2B, RUBCN,
ANKFY1, KPNB1, CYB5D1, DMXL1, DDOST, PDCD7, TAOK1, PIM2, HAPSTR1, ASXL1, DEPDC1, EMC2, HES1, SAMD4B, ZHX2, PIGT, SHISAL1, ZBTB21, SH3GL1, CPLANE1, PTBP1, ASCC2, ATP9A, TNFAIP8, APP,
COL6A3, IFFO2, CLK1, DMD, SEC61A1, TTC3, DEF6, CACNB4, BAG5, TOGARAM1, POMGNT2, RMND5A, STK17A, STRIP2, AGO1, RPS6KC1, CGGBP1, ENTPD4, GAB2, ACTA1, DDR1, TRAPPC12, PPP1R8, CCND1, PURB,
MOB3A, MIER3, CISH, SPINT1, SLC71A1, C8orf76, MARVELD3, MMP15, AKAP12, LEPR, MRPL36, SLC22A4, MEPCE, FASN, BBX, YAP1, JPT2, RFX5, WIPF2, KLHDC3, SDC1, TP53INP1, ITSN2, FOXJ3, CDC20,
SLC39A13, ZNF787, RNF149, CALM1, ACAA2, ZNF704, RBCK1, BTG3, AFF1, PKMYT1, CBX2, FBXL18, SSRP1, UNC13C, RND2, WEE1, ACTB, SRF, ERMARD, FAM217B, MYH9, MDN1, RASD1, HIP1, TTC9,
INSIG1, SMAP2, MGAT5, PCGF1, BTF3, USP9X, NUP155, HERPUD2, PSMC2, TUBGCP4, STARD4, SLC4A3, E2F8, PRRC2A, UHRF1, EXTL3, HACD3, SORBS1, MAP1S, ARHGAP21, SELENON, PYGO2, KANSL2, MED19, FLRT3,
FOXK2, HDAC3, SP3, AAAS, DTX3L, ULK2, GBF1, TMPPE, PARP6, DAXX, PLD2, PSENEN, ZNF506, HNRNPA2B1, STARD13, ARFGEF2, SLC3A2, MSANTD4, RUSF1, PPP2CB, NRXN3, NUMB, CYFIP2, ARHGAP19, TOX2,
RNF114, SPIN4, ASF1B, DDX19B, FADS2, NR6A1, PFKFB4, RFX1, PAF1, DMXL2, GRB10, NAPEPLD, ZNF512B, PI4KB, RGS3, LRPPRC, SPCS3, FEN1, LRRC8B, GPR157, FBXW8, PTPN3, APH1A, NIF3L1, SLC39A9,
TUBGCP6, GAREM1, CLCN7, CHD5, SENP6, ACADVL, ACTN4, MTNAP1, EPB41L1, FXR2, GMNN, LCA5L, CCDC6, ZNF799, NCKAP1, PEG10, TSC1, ATP6V0A2, BMP4, PLEKHH3, SALL3, ENC1, PGAP2, SMAD2, MARK2,
ZNF721, DYNLRB1, MYBL1, RAB25, GOLGB1, RABGEF1, RAPGEF1, SSH1, TULP4, EPS8, CDYL, ADIPOR2, RANBP10, USP22, NAF1, LTBP4, SELENBP1, PKDCC, MLLT6, LRWD1, ZNRF1, ZNF503, MPRIP, CAMTA2, POGK,
TUBA8, API5, WSB1, SEMA4C, KCTD17, MRC2, NIBAN1, CDC50B, ZNF121, DUSP7, PLCB1, EXOC6B, ARFIP2, SEMA4F, AMOTL2, SAE1, EFTUD2, CCNL1, LRRC17, STMN1, UBE2D1, ASB6, ZNF652, GIGYF1, SARAF,
BLTP3B, USP31, ATP6V1A, SMAD6, SIK3, HMG20A, LIG1, CNNM1, SNAPC1, KIFC1, TGM2, HMGN4, NCKIPSD, MAPT, AHCY, WNK1, PAK4, MICAL2, HELLS, SF3B3, ABCG4, FGFRL1, SRSF9, HUWE1, ANXA7,
DMTN, DHCR24, CAD, SLC35C1, ELL2, TTLL5, EFR3B, ZFAT, ANP32A, DDB1, QSER1, PKN2, RHOB, DOP1A, PEX5, FAF2, RAB31, PBX2, CEP164, PIGBOS1, TM9SF4, NCOA4, IRS1, INO80D, MTOR,
PHLPP1, USP13, SSR2, KMT2A, ANKRD17, ITGAV, ORMDL1, SETD1B, KLHL12, PRKCSH, TMEM165, TRAM1, MTHFD2, IGFBP4, MARCHF8, PRUNE2, MARCHF7, TP53INP2, ISOC2, ZMYND8, GLS, CENPL, ZNF585B, U2AF2, AGAP2,
ANKRD52, LYSET, ABCC3, RAB11FIP2, ARID2, SUPT16H, RALGAPB, DHX9, C1orf198, MSL1, KHDRBS3, RPTOR, EIF3E, RPS8, TMEM267, POLD1, DOCK11, PSKH1, PHLDA3, ALDH3B1, RAB11B, GINS1, VPS13C, FRS2, CUL1,
ZFP64, KIF18B, HSPD1, PAN2, PTPRM, LDHA, CXXC1, SPAG1, STRN, CAV1, CD44, ZNF823, KALRN, C2CD3, RAD50, ENSG00000256349, RALGPS2, TICAM1, GLO1, ANO6, TMED4, SLC9A3, MCM3AP, ELOVL6, FBXW2,
SRSF2, PSMA5, DGKZ, C6orf120, COPS6, ERH, FHIP2B, ARID5B, ELK3

Targets supported by HITS-CLIP, PAR-CLIP, qCLASH (174):
ACOX1 ACVR1B AFDN AGFG1 AJUBA AKR1B1 ARHGEF40 ARIH1 ARPP19 ARRDC3 ATAD5 ATL3 ATP2A2 ATR ATXN7L3B BMAL2 BMP5 BPTF BRAF BRWD3 BZW1 CCT2 CDCA8 CHIC1 CIC
COL4A1 COPE COPG2 CREBBP CRNKL1 CYB5R1 DDA1 DDIT4 DDX5 DIP2B DST EFHD2 EGR1 EIF3CL ENSG00000250644 ENTPD7 EWSR1 FAM120A FLNA FMC1-LUC7L2 FN1 FNIP1 FRAS1 FSTL1 GARS1
GINS2 GIT2 GNAI3 GSK3B HEATR3 HECTD1 HIF1AN HIPK2 HOXA1 HSPA8 IDE INTS2 INTS4 IPO7 KCMF1 KDM5C KDM6A KHSRP KMT2B KMT2C KMT2D KPNA5 LRBA MAP4K3 MARS1
MBD2 MDM2 METTL14 MINDY2 MMD MOB1A MRGBP MRPS9 MT-ATP6 MT-ATP8 MT-CO1 MT-CO2 MT-CO3 MT-CYB MT-ND1 MT-ND2 MT-ND3 MT-ND4 MT-ND4L MT-ND5 MYCBP2 NBEAL2 NCAPD2 NF1 NFAT5
NOL4L NRDC NSMAF NUFIP2 NUP153 NUP214 PABPC1 PAICS PAPOLA PAQR3 PARD3 PDE12 PDLIM5 PDS5A PHF3 PLXND1 PNPO POLE PPP1R12A PPP2R1B PREPL PRPF40A PRPF8 PURA QARS1
RBBP7 REV3L RIC1 RIMOC1 RMP24 RNF115 RPL14 RPN2 SCD SECISBP2 SF3B1 SF3B4 SHKBP1 SKP2 SLC10A7 SLC25A24 SLC35F5 SLC7A5 SMARCD1 SMC1A SMCHD1 SMCR8 SMG5 SMIM10L1 SNX6
SP1 SPRED1 SYNJ2 TCF7L2 TJP1 TMEM115 TMEM135 TMEM178B TPR TRAPPC1 TSPAN17 TTYH3 TXNIP UBE3C UBR4 USPL1 UTY VIM VMA21 WDR48 ZBTB37 ZFP36 ZNF292 ZNF766

Targets supported by HITS-CLIP, qCLASH (46):
ALG9 AMIGO2 ATM ATPAF1 BOD1L1 CACNA2D1 CRYBG3 DDX19A DIAPH3 DOCK10 DYSF ENSG00000259529 ENSG00000268400 ENSG00000285238 FTH1 GAPDH GOLGA2 HMGB2 IPMK LIMD2 LYPLA1 MTCH2 MTMR4 NOC3L NOS1AP
P2RX5-TAX1BP3 PCMTD1 PPP1CC PRKAG2 PSMD8 PTPN12 PTPRG RARS1 RASA2 RBMS2 RPS2 TBC1D25 TMX2-CTNND1 TRIM44 TRMT13 TTC17 TUBB4B UBE2G2 UBR5 XPC ZCCHC10

Targets supported by Luciferase Reporter Assay (1):
CYP19A1

Targets supported by Microarrays (79):
- ACTL8 (actin like 8)
- ADA (adenosine deaminase)
- AKR1B10 (aldo-keto reductase family 1 member B10)
- AKR1C3 (aldo-keto reductase family 1 member C3)
- AVEN (apoptosis and caspase activation inhibitor)
- CA9 (carbonic anhydrase 9)
- CALCB (calcitonin related polypeptide beta)
- CDK7P1 (cyclin dependent kinase 7 pseudogene 1)
- CDKN1B (cyclin dependent kinase inhibitor 1B)
- CDKN2B (cyclin dependent kinase inhibitor 2B)
- CHRNA9 (cholinergic receptor nicotinic alpha 9 subunit)
- CHST11 (carbohydrate sulfotransferase 11)
- CXCL1 (C-X-C motif chemokine ligand 1)
- DDX10 (DEAD-box helicase 10)
- DIPK1A (divergent protein kinase domain 1A)
- ECM2 (extracellular matrix protein 2)
- EIF2S3B (eukaryotic translation initiation factor 2 subunit gamma B)
- ENSG00000213683
- FRMD4B (FERM domain containing 4B)
- GABRE (gamma-aminobutyric acid type A receptor subunit epsilon)
- GCNT2 (glucosaminyl (N-acetyl) transferase 2 (I blood group))
- GNG5B (G protein subunit gamma 5B)
- GRPEL1 (GrpE like 1, mitochondrial)
- H2AC11 (H2A clustered histone 11)
- H2AC6 (H2A clustered histone 6)
- H2AC7 (H2A clustered histone 7)
- H2BC10 (H2B clustered histone 10)
- H2BC12 (H2B clustered histone 12)
- H2BC13 (H2B clustered histone 13)
- H2BC15 (H2B clustered histone 15)
- H2BC19P (H2B clustered histone 19, pseudogene)
- H2BC4 (H2B clustered histone 4)
- H2BC5 (H2B clustered histone 5)
- H3C4 (H3 clustered histone 4)
- H4C8 (H4 clustered histone 8)
- HK2 (hexokinase 2)
- HSPB7 (heat shock protein family B (small) member 7)
- IFI16 (interferon gamma inducible protein 16)
- IFNGR1 (interferon gamma receptor 1)
- IL32 (interleukin 32)
- INHBE (inhibin subunit beta E)
- KCNJ15 (potassium inwardly rectifying channel subfamily J member 15)
- MAGEA2B (MAGE family member A2B)
- MED8 (mediator complex subunit 8)
- MRPL12 (mitochondrial ribosomal protein L12)
- MRTO4 (MRT4 homolog, ribosome maturation factor)
- MTPAP (mitochondrial poly(A) polymerase)
- MYLK3 (myosin light chain kinase 3)
- MYLK4 (myosin light chain kinase family member 4)
- NFIL3 (nuclear factor, interleukin 3 regulated)
- NLE1 (notchless homolog 1)
- NME4 (NME/NM23 nucleoside diphosphate kinase 4)
- OLR1 (oxidized low density lipoprotein receptor 1)
- PALMD (palmdelphin)
- PCTP (phosphatidylcholine transfer protein)
- PIGCP1 (phosphatidylinositol glycan anchor biosynthesis class C pseudogene 1)
- PLPP3 (phospholipid phosphatase 3)
- PUS1 (pseudouridine synthase 1)
- RASSF9 (Ras association domain family member 9)
- RGS19 (regulator of G protein signaling 19)
- SLC35F2 (solute carrier family 35 member F2)
- SNORA25 (small nucleolar RNA, H/ACA box 25)
- SNRPA1P1 (SNRPA1 pseudogene 1)
- SPRY1 (sprouty RTK signaling antagonist 1)
- SUPV3L1 (Suv3 like RNA helicase)
- TAF1D (TATA-box binding protein associated factor, RNA polymerase I subunit D)
- TCIM (transcriptional and immune response regulator)
- TENT5C (terminal nucleotidyltransferase 5C)
- TIMM13 (translocase of inner mitochondrial membrane 13)
- TMEM38B (transmembrane protein 38B)
- TMEM45A (transmembrane protein 45A)
- TNFRSF9 (TNF receptor superfamily member 9)
- TRAF1 (TNF receptor associated factor 1)
- VAMP1 (vesicle associated membrane protein 1)
- VGLL3 (vestigial like family member 3)
- WDR74 (WD repeat domain 74)
- WNT10B (Wnt family member 10B)
- YIPF1 (Yip1 domain family member 1)
- ZNF74 (zinc finger protein 74)

Targets supported by Microarrays, PAR-CLIP (47):
AASDHPPT, AHR, AK2, ATP13A3, B4GALT3, BTN2A1, C10orf88, C1GALT1, CDK7, CHPF2, CRTAP, CTSC, EGLN3, FAS, H2BC7, IL6R, KCTD14, LEPROTL1, MAGEA12, MAGEB2, MAP3K20, MBNL2, MEAK7, MED6, MOB3B,
MYBBP1A, PIGC, POLR1D, POM121, PPARGC1A, PPRC1, PTTG1IP, PUDP, PWP2, RHBDF2, RND3, SIGMAR1, SMUG1, SNAP23, SNRPA1, SORD, SYNGR2, TAB2, TPST2, TRAF3IP2, ZNF473, ZNF573

Targets supported by PAR-CLIP (1546):
BLZF1, CHST9, PRRG1, CSNK1D, PROCR, SLC52A2, VLDLR, KDM7A, FREM3, RSAD1, ADRA2C, ULBP1, NLGN2, WDTC1, TMEM126A, ZNF224, FPGT, SVIP, HLA-DMA, WNT7B, FUCA2, MFF, TMEM79, ZNF519, GALE,
PSMF1, BLCAP, LSM2, TMEM94, NTNG2, CYBB, PHB1, ZFP82, MDFI, ZNF443, CD180, HEATR1, NEU3, DEF8, GINS3, APOBEC3F, SYT12, BECN1, PPP1R15B, ENDOV, REM2, LIMD1, LARGE1, SDF2L1, HOXA11,
EIF2B4, SEC61A2, TLR6, ENSG00000286268, PRR14, EIF3G, EIF2B1, TBC1D2, SNX33, PEAR1, TBPL1, C19orf25, SCARB1, BORCS6, FAM222A, TMBIM6, FASTK, POR, STMP1, ZFP36L2, HOXA3, DNAH10, LRRC8C, CHRM2, EVA1B,
LINS1, TMEM9B, MST1R, TNFRSF1B, ATF7, APEX1, ERRFI1, ZNF92, KCNJ14, FOXN4, ATG13, TXNL4B, MTRNR2L8, IL2RB, KCNK15, POLR3H, C3orf52, C8orf33, YARS2, CD2BP2, MRPL9, ERFL, JOSD2, EPB41L4B, ZDHHC7,
RNF229, AMMECR1, SPMAP1, NELFA, STRADA, NKTR, ABHD17B, GMCL1, ARHGEF2, NPRL3, IFITM2, BET1L, RPF1, FIBP, MARVELD1, ARMC6, SPEG, ISYNA1, IRF2, HOXA6, RPL35A, TMEM216, TOP3B, POLI, ZNF614,
CHORDC1, ITGA4, HOXA9, HPS5, SPATS2, IFIT3, TMEM74, OSR2, TSN, ZBTB40, SLC44A4, FAM168B, ST6GALNAC4, PPM1B, ZNF875, FBXO6, FAM43A, NOC2L, NUBP1, POLR2J2, FXN, ACSS1, HOXD11, XAB2, YIPF6,
ZNF420, SLC2A2, KBTBD7, HOMER2, PLSCR4, SAMD9L, KIF18A, USP20, ENSG00000204422, BNC2, KCTD1, AKAP19, ITGA3, ZNF594, TTC7A, ARL8B, FSIP2, SLF1, BLOC1S6, TRPV1, MED9, TRAIP, PLCG2, LZTS2, ALG11,
CASP8AP2, ARSD, MAPK11, SCN1B, PIK3R5, INTS12, OAS3, TESK2, ICOSLG, SLC12A4, GTPBP2, LYN, BCL11A, MUC5B, GNE, CUL9, KRTCAP2, GAB3, PSMD5, CCDC87, VRK3, RBMX, LPAR2, SZRD1, CEP126,
NFATC1, ARK2N, RPS9, ACADM, PSMA2, FECH, ARMC5, ZNF550, FLI1, SORBS3, KCNH6, METAP1D, SIM2, MAL2, RGCC, FANCE, PRSS21, ZNF761, PHEX, BCKDK, PLAU, PHF14, RAE1, ZNF740, PIDD1,
THRA, SRP14, FKBP11, NAXD, TRAF3, FIZ1, LSM14B, ALG10B, CACNA1G, HTR1D, SHFL, SMTN, GALC, TCF7, NIP7, GDI1, F11R, TMA16, SPINT2, TAF6, RRN3, BARHL1, SH3GL2, CALD1, OTULINL,
EIF2B5, ADGRE1, HEXA, SQSTM1, NDUFAF6, CCDC141, NFATC2IP, CEP290, EMG1, EMC8, PLCXD2, SYVN1, ZNF146, RNPS1, DGUOK, SCNN1A, ELP6, NUDCD1, HINFP, PUM3, SLC16A1, CHMP6, AJM1, CMC1, RPL28,
ZNF260, ARSA, FBLIM1, MMADHC, TAP2, RPL27A, TRMT112, ARHGAP18, DPYSL3, HSD17B1, GRIA4, TRA2A, SLAMF1, POLR3F, TRIM39-RPP21, SPESP1, ITPRIP, ODAPH, ZNF430, RBAK, ELMO2, CHRND, GABPB2, CACUL1, MAX,
ZNF816, ZNF529, DKC1, MGLL, BLVRA, ZNF347, F3, GFER, SETD7, KTI12, PRDM10, RGMB, MKI67, UTP15, APTX, CTNNA1, EVPL, SEC22C, ZNF408, EXOG, SDR42E1, KAZN, KCNK1, PIGL, UPF2,
CENPQ, FAM174A, PCDHB2, HILPDA, SLC25A33, CRACR2A, AHRR, IRAG2, INCENP, ZFP62, TRIM4, LRRC56, FBXO25, TMEM86B, BTLA, SSH3, RNF38, SP100, DMAC2, MREG, TFRC, NQO2, RORA, DAPP1, TP73,
TAB1, GALT, COX6C, PCLAF, ACSM3, PIK3CB, CDKN2C, H4C5, SLC4A2, MON1A, CBX8, ZNF585A, ENSA, TMED2, CTSF, SNN, CIB1, RNASEH2C, ISCU, ZNF566, KYAT1, TMEM161B, NMU, NOP16, FANCA,
ARL2BP, CMKLR1, SLCO2A1, MTPN, PLD1, FYRD1, NDUFA2, DNAL4, EGR2, HELZ2, IRS4, TIGAR, TUBA1C, EMP3, GPR137, MICOS10, PISD, MARCHF4, CSF2RB, ZNF319, EHD4, SLC16A5, ENTPD1, TMEM51, SLC39A7,
HYCC1, TMEM134, AGTRAP, GLUD1, ZNF714, UQCC2, ACACB, CTC1, TCF7L1, ENSG00000173366, MEX3B, TMEM64, KLF16, ZNF425, BASP1, TSR2, TXNL4A, HAX1, MAGEA3, BEND4, NME1-NME2, TAFAZZIN, OTUB2, CD63, SLC43A1,
ELP3, ZNF717, INKA2, ENSG00000255730, FOXO4, SERPINB13, WDR37, PPARA, ANTXR2, FGFR2, WIZ, P2RY10, NR4A3, FST, STARD3NL, CCDC28B, ANO2, MRPL15, HGF, CHMP4B, HARS1, PACRGL, BCL3, PPP5C, BSDC1,
C1orf52, HSPA9, BBIP1, DIS3L2, ZNF7, NR5A2, CDC42BPG, CES2, LILRB1, TAF12, RPS14, KLHL9, CTBP2, SF3A2, POLR2C, MOK, SASS6, APCDD1L, FANCC, VTI1B, TXNDC12, PTPRC, ZNF737, DHRS3, PDGFB,
JMJD8, PCK2, NLRP1, DUSP14, RBM15, FOXP3, UTP4, SPATA20, MTFR1, HDAC2, LPAR3, FXR1, TIMP2, POU2AF1, ZNF549, PPA1, CEP41, ID3, UQCC4, TRAP1, RELA, FOLR2, UBA52, ZNF783, EFCAB11,
EEIG2, KIF15, FLOT2, ZNF629, GAREM2, TECR, TLR9, TULP3, IRAK1BP1, PPP1R3E, UBE2E1, CHAMP1, RAB11FIP5, MALT1, MRM1, STAG2, TPRN, FAM241A, RHOU, FRMD8, IL21R, GJB7, RYR3, RBBP9, UNC5B,
FCGBP, AAGAB, ZNF862, KLK6, TXLNA, HERPUD1, TSEN34, C3orf38, HNF4A, HGH1, FKBP5, IFITM3, TMEM123, TNFRSF10D, TCAIM, PIK3R6, VIPAS39, NRP1, COMMD4, ZNF395, LCA5, PPP2R2D, FAM86C1P, MAPKAPK2, RFLNB,
RASGEF1A, SNAP47, IRF4, ADAM15, BARD1, POT1, ANKS6, SRSF5, DCUN1D1, CUEDC2, ZNF496, MXRA7, MAFG, CD74, MPV17L2, HOXA10, RRAGC, ADAM17, ZNF77, ISL2, TMEM70, AP2S1, TMEM230, EIF3I, SACK1H,
PTPRS, OSGIN1, STEAP2, SLC16A11, ZFP36L1, NPR2, ZNF628, CRELD2, TRIB3, GPR27, MRPL19, GNG4, TRABD2B, AGPAT3, PPP1R35, NKX3-1, HNRNPH1, DLX4, ZNF850, C18orf54, RPL22L1, SPCS2, FCRL1, CCDC86, RPLP1,
PWP1, CEP85, POLL, SERPINF2, TMEM268, EEF1AKMT2, DEDD2, POLK, MANBA, TMEM170A, STAMBP, RAB18, NGF, DSTYK, RAD1, GUCA1B, ZSCAN26, MATCAP2, TOMM22, KRABD2, SEMG2, HEXIM1, CEP250, CCT3, ZSCAN12,
ZNF727, FPGS, EGF, PCNX4, GPR150, TFCP2, COQ4, MCCC2, FARSB, EDNRB, MEMO1, CEP89, UNC119B, POP1, IQCC, NANOS1, CBY1, C17orf75, MLF2, INSIG2, HNRNPU, SMOX, DRG2, CYP26B1, SGPL1,
ADAM19, OTUD4, ANAPC7, MICAL3, STK11, ZNF35, CXADR, CCDC116, CCDC32, GRN, HDAC7, RPP38, MAPK13, NXF1, GATM, BCAT2, TEPSIN, ZNF17, VCF1, CLEC16A, OPTN, DLG4, NR1D1, CACNA1E, HBS1L,
ZNF689, CMTR2, BABAM1, RPP30, NKAP, TNFRSF10C, FGF18, KIAA1671, JCAD, DGAT2, ZNF215, STK38L, DUSP13B, ARHGEF9, NR2E1, MZT2A, SEMA6A, MAP3K14, C12orf75, NAPRT, BBC3, SSX3, CREBL2, NFIB, TP53I11,
ECM1, TULP2, ANKZF1, KRI1, KCNN2, RWDD4, TAPBP, PLCL2, CORO7, CENPH, TBC1D8, HDGF, BKGD, DYRK3, SAMD9, ZFP2, GTSE1, FIGN, NKD2, CEP83, ZNF706, ZNF83, B3GALT5, SFI1, PTPN22,
PHF13, PSMG4, CLEC2D, GTF3A, IFT43, TBX3, NGLY1, CDC7, ZNF91, FAAH, TERF2IP, ZNF692, INTS11, PRR12, PLK1, SUB1, TNFSF13B, TOMM34, HK1, COTL1, RSU1, GSTM4, MAP3K13, CREB1, LRP3,
XRCC3, TRAPPC2L, IGFLR1, INAVA, PHKG2, TSPAN9, GLRX5, SLU7, CLSPN, HAUS5, CREB3L4, GAR1, THOP1, MDH1, MYNN, IAH1, CDKN2AIP, MUC5AC, OGFOD1, SRSF6, ADCK2, MGME1, NXN, CADM1, OTUD7B,
KIFC2, TAGLN2, ISY1-RAB43, MAD2L2, POLR2A, EID2, TSC22D4, PRKCH, PKP1, ZNF138, TIPRL, ULK3, C1QTNF6, TENT5A, ECI1, ANXA4, CLCC1, MRPL49, PLXNB1, MAFA, VKORC1, CUX1, FAM193B, MSMP, NDUFA11,
IPO4, IVD, SMO, TRDMT1, SMKR1, ZSWIM4, SERPINA11, TRIM13, ASAH2, INPP5E, ABCF2, CKAP4, DLD, SNHG32, BLACAT1, STK24, KLHL27, RPL10, PIGW, ZNF283, LSM6, AREL1, DGCR8, ST7, TRIR,
ADPRH, ZC3HAV1, AOC1, CXCR4, PPP1CA, SPATA31H1, CLNS1A, SMIM13, MRPL11, EMC3, HEY1, GJB2, GUSB, ZNF449, U2AF1, FAM120AOS, WDR35, TUSC2, GSTO1, DAD1, VGLL4, PHKB, ZNF217, WDR41, NAT14,
FER, NAB2, MARK1, PCNA, ABRAXAS1, FABP3, CNTRL, PRKACA, DDX56, GPBP1, ARL2, KRTDAP, IER5L, NF2, ANKRD23, DNAJC8, IL2RG, LEO1, CYC1, PEMT, HACD4, HS3ST1, PPP3R1, DIRAS1, PSPH,
ZNF773, GADD45B, RPL15, ATP5MC2, ZNF185, NRBP2, HBE1, KIAA0040, ZFP41, TTC39C, RPL37A, TGIF1, MMP24OS, JUP, LRRN1, HOXC8, RAB27B, TNRC6A, REST, JADE1, PAGR1, ARTN, EIF2AK2, FBXO34, CREBZF,
SNRPD2, NHSL1, NBPF1, FREY1, ZNF780B, CEP170B, CRK, B3GALT6, GGA1, NRTN, ZNF544, UROS, GBP5, PSMB6, ZNF394, NGRN, IKZF1, FADS1, P2RX4, GNL1, FSTL5, ZNF564, PLA2G1B, HSBP1, B3GAT3,
PDLIM1, REC8, DCAF12, PRPS1, ZNF559, HPSE2, DIPK2A, ATP5F1C, PAFAH1B2, HEATR5B, CYTH1, ZNF525, ETFRF1, C19orf12, OSTM1, CLPTM1L, ZBTB38, GRAMD2A, TOMM5, RBMXL3, RPL22, MVB12B, SERTAD3, AQP3, ZEB1,
ZWINT, KLHL23, KDELR2, BACH1, LTBP2, FRS3, C21orf58, TRAF4, UBE2D2, ATG9B, LDHB, TRIM68, FSTL3, ARF5, EREG, AP1S2, PARP1, ERCC4, C5orf15, TANK, ZNF429, RASSF1, COMMD10, DDIAS, TGFB2,
BCL10, GLIS2, H2AZ1, RPRD1B, RALB, RGS14, SDF4, ZBED10P, CCDC127, SAMD5, TFDP1, MOB3C, SLC6A17, SLC29A3, PMS2, GTPBP3, PLCD3, SLC37A4, SP140, DDX54, LRFN3, SNRPB2, KIF24, RNF187, ITGB1,
ZNF318, CDC37, SFPQ, TARDBP, CYP4F11, TM2D2, CLDN12, HEBP1, RPL3, GNL3L, TRIM72, WBP1L, MBD4, IFIT2, MCRS1, ALKBH5, NUCLEOLIN, PTK7, SBF1, HLA-DRA, H4C14, SRPRB, ALG5, ZUP1, MPHOSPH6,
LSS, HNF4G, KRT81, NUP42, IGLL5, CD226, KMT2E, DCAF5, CLNK, MYDGF, EVI5L, CSRP1, TCF3, JCHAIN, TM2D1, INTS9, CDC25C, N4BP1, KDF1, APOBEC3G, PPIA, ZNF28, FBXL14, ABHD15, SIGLEC14,
CD80, SH3RF2, USP6, NKIRAS2, GALNT5, HDIP1, SCAF11, CHMP5, ZNF251, RAPGEF2, CASP7, CLDN7, BRI3, CD200R1, EIF5, COL19A1, HOXC6, P2RY6, ZC3H12A, CAST, ZNF33B, TMPRSS2, TXNL1, SYNGR3, SEMA3A,
CEP162, PES1, GPR137B, PPM1H, MIB1, ZNF672, ADGRB2, RXFP3, AIMP1, TMEM39B, TMEM138, RUNX1, DPP9, MED23, IGSF1, OXSM, SLX4IP, CEP104, RPL11, MCCC1, APOLD1, RABL3, RAB20, SPHK2, NPC1L1,
VPS9D1, NTHL1, ABAT, EXD2, PARD6B, PJA2, LSM1, MAD2L1, NAA40, ZSWIM5, UBXN2A, ALDH1B1, ELP5, PTPMT1, CACNA1S, ZNF513, RAP1GAP2, SDF2, EID3, FBXL22, ALK, MTAP, LNX2, C1orf174, SART1,
GALNT14, FBXL15, CLDN16, NPAS2, PNPLA8, CCDC82, PIK3C2A, LBH, NUDT16L1, CLCN2, URI1, ZNF518A, LSMEM1, CREBRF, KCNK3, REXO4, KPNA2, CHRNA7, FA2H, TFR2, THAP6, TNFRSF18, IVNS1ABP, RAB11A, PHLDA1,
LDOC1, MPV17, USP39, GTF2E1, NECAP1, MGAM2, RPRD1A, GID4, ARHGEF18, USP14, URGCP, TSHZ2, RHOF, ZNF664, DAZAP2, SCAND3, KLHL6, LIN7A, PTAFR, POLD3, RRM2, FEM1A, ZNF107, B3GNT5, TOR1A,
NAA11, TNFRSF10A, MTMR9, IL15, MVB12A, CSNK2A2, EIF1AX, POFUT4, MAGED2, ASNSD1, KLK2, DRAM1, POU2F2, ZNF287, TNFAIP2, ZC3H4, PUS10, AARS2, PALS2, COPS2, KLHDC7B, GCC1, C19orf44, AMOTL1, C1orf116,
DPCD, RNASEK-C17orf49, IRAK4, COPS5, MED21, P3H2, MTERF3, LLPH, AGAP3, TMEM102, DCUN1D3, EPS8L1, MXD1, PDP1, PPM1F, NXPH3, RPL13, OXR1, ERCC2, BMPR1B, CRLF1, TGOLN2, ETV6, XYLB, ELMOD2,
BUB1B, EEF1E1, DGKG, GTF3C4, CMPK1, RGS2, SLC12A7, ENSG00000258674, PITPNM1, CD55, DCAF11, CSRNP1, MTHFD1L, MROH6, HMCES, NUDT14, MAIP1, UPRT, ZNF343, GOLGA8B, VCL, MAGEA6, DHRS13, PEPD, BAHD1,
LMAN2L, KRR1, CDH3, GPAM, SUCLG2, VEPH1, DNAJC22, BORCS8, RIPOR1, MAGEA4, PXT1, MS4A1, MYO5B, LPCAT1, BPNT1, FOXC1, KISS1R, ACSF3, FYTTD1, FOXE1, NDUFS4, GPBP1L1, F5, EXOC7, CEP63,
DTWD2, UPP1, OBI1, MID1IP1, NRF1, MED4, ZMYM5, VGF, SCAMP2, OAZ1, UBAP1, ZBTB25, SLC25A12, CLN8, ZNF512, MCM8, MACC1, MMAA, MAGEA10, KCNB1, PGAP4, ANAPC2, GINS4, MPDU1, IFNLR1,
NIPAL1, PROK2, TP53I3, MYH1, CLTB, DHRS11, PTPN6, BMP10, FBXL12, FGF13, PRMT6, MZB1, FCHSD2, PARD6G, NAA20, INTS10, NUCB2, NFKBIA, SMIM8, TIFA, MYBL2, NYAP1, HS3ST6, TSLIG3B, RPL19,
TMEM201, IRF1, SPC24, ANKRD13B, RB1, SLC7A11, ABI1, OCIAD1, ADAMTS18, KRT8, GFUS, LAMTOR2, PRPF40B, MSN, ACD, PRX, ZNF225, ZNF189, VPS52, CCDC9, LHFPL2, ZNF800, CRAT, CLDND1, SMDT1,
AUNIP, NOS3, PRAC1, WDR82, CPE, RGP1, ELL3, SH2D3A, NUDT4, AHSA1, MRPL43, PDP2, PARP15, UBXN11, PCBP4, IK, ST3GAL1, PMF1, TBL2, AARS1, PIM3, H3-3B, CCDC14, POLDIP3, REXO2,
ATXN7-1, CCDC22, CCDC85C, TPD52, OST4, UBE2A, NAPA, DTX1, AL157392.5, RUNX3, ULBP2, ZNF852, KLF13, HSPB8, TUB, TCP11L1, GCAT, ACP1, MOB1B, SBK1, MRM2, GRK2, ZFP90, MT1X, YWHAQ,
HSPA1A, PIF1, CERT1, GTF3C3, MXD3, SURF1, PCBP1, HMGCR, RMC1, INO80B, TLE3, TOR2A, TSG101, KLK10, FEM1B, FIGNL1, GULP1, UNC13B, CD22, SLC29A2, GALNS, TRPS1, PRDM2, BMI1, TBP,
IL10, PRG4, TRIM47, MC1R, CD38, ZNF213, TRIM25, EXOSC2, JUND, LIN28B, SPIRE2, CAPG, TERF2, PNKD, ZFP69B, MTX2, HSPA5, HASPIN, RPS11, TAS2R5, EIF1, CLDN4, SP6, DDX27, PRKRA,
LMAN2, ARFGAP2, HLA-DPA1, POLR2E, ZNF487, NPM1, MAPKAP1, EPRS1, RAB8A, ORMDL3, PI4K2B, CACYBP, MAPKAPK3, USP2, B4GALNT4, HDAC5, FKRP, OR5B2, TGFB3, PIH1D1, MMGT1, CHM, TRIM58, RAB15, GDF11,
NUP43, ZNF695, MFAP3, GLIPR2, HAS2, ZNF586, NKD1, AP5Z1, XYLT2, YY1AP1, MFSD12, SLC25A19, CCR7, IMPDH2, FAM53C, UBTD1, LACTB2, RAB3D, TNK1, MPZL3, ZNF273, ADK, MYBPH, SGSM3, PLA2G4A,
TRAPPC4, ZNF439, AZIN1, RASSF8, ACOT8, SSR1, AKAP10, ZFP30, TSEN54, HOXB3, PCBP3, LMNB2, CD79A, SLC35A5, MCTS2, DDX11, SCARF2, ANKRD46, B4GALNT1, ERVMER34-1, RPF2, GPR179, PSME3IP1, CYP2U1, PANK4,
SPG7, NTSR1, VWA1, PINX1, CCR1, LINGO1, LCK, CMPK2, RTL8A, ENSG00000270299, RXRB, CYSTM1, GNAI1, MRFAP1, TMEM177, NR1H2, ATP5MF, LARGE2, HJURP, CMBL, SNRPD3

Targets supported by PAR-CLIP, qCLASH (8):
- ANKRD33B (ankyrin repeat domain 33B)
- BDNF (brain derived neurotrophic factor)
- BLOC1S2 (biogenesis of lysosomal organelles complex 1 subunit 2)
- CCDC93 (CCC complex scaffolding subunit CCDC93)
- FAM199X (family with sequence similarity 199, X-linked)
- PRPS2 (phosphoribosyl pyrophosphate synthetase 2)
- PTCH2 (patched 2)
- VCPIP1 (valosin containing protein interacting protein 1)

Targets supported by qCLASH (17):
ADAP2 ATP5MC3 CNEP1R1 FTL GATAD1 IGFBP3 MED10 POU6F2 PPT1 PRPS1L1 PSMC1 RGPD5 RGPD6 RPL41 RSPO3 TUBA4B ZNF791

microRNA: hsa-miR-98-5p
